Compound: PD021010
Species: Homo sapiens
Database: Probes & Drugs

Targets (4):
- DDAH1 (dimethylarginine dimethylaminohydrolase 1): biochemical pActivity 4.3
- GAPDH (glyceraldehyde-3-phosphate dehydrogenase): biochemical pActivity 4.3
- MAPT (microtubule associated protein tau): biochemical pActivity 5.3
- TRPA1 (transient receptor potential cation channel subfamily A member 1): activator; biochemical pActivity 4.11; cellular pActivity 5.0
